Organism: Saccharomyces cerevisiae S288C
Source: Saccharomyces Genome Database phenotype annotations

Genes whose perturbation gives this phenotype (1):
- CDC34 (SCF E2 ubiquitin-protein ligase catalytic subunit CDC34): overexpression, classical genetics PMID:11901211

Phenotype: metal resistance: increased (p-chloromercuribenzoic acid)
Parent terms: is a metal resistance: increased
